Organism: Homo sapiens
Source: miEAA, GO Annotations mature

microRNAs (1):
hsa-miR-135a-3p

microRNA set: negative regulation of interleukin-17A production (GO:0150152)
